Organism: Homo sapiens
Source: Harmonizome dataset CORUM Protein Complexes
Set type: protein complex
Association: protein-protein complex associations from curated complexes
Measurement: association by literature curation

Genes (7):
ACTL6A ARID1A PRMT5 SMARCA4 SMARCB1 SMARCC1 SMARCC2

Gene list: Brg1-associated complex II
Link: http://mips.helmholtz-muenchen.de/genre/proj/corum/complexdetails.html?id=3063
